Structure: P7.p hermaphrodite
Species: Caenorhabditis briggsae
Database: WormBase anatomy annotations
Identifier: WBbt:0008129
Parent terms: is a P7.p; is a vulval precursor cell

Genes expressed here (1):
- Cbr-catp-1 (Protein CBR-CATP-1): WBPaper00029059
